Organism: Macaca mulatta
Source: Gene Ontology annotations
Aspect: biological process
Evidence codes: IBA biological aspect of ancestor; IEA electronic annotation

Genes annotated directly (1):
- SHFL (shiftless antiviral inhibitor of ribosomal frameshifting): involved in, IBA; IEA

GO term: viral translational frameshifting
A process which occurs during viral translation, which involves a translational recoding mechanism called programmed ribosomal frameshifting. This causes the ribosome to alter its reading of the mRNA to an a different open reading frame to produce alternate viral proteins.
Identifier: GO:0075523
Synonyms: ribosomal frameshifting involved in viral translation
Parent terms: is a viral process; part of viral translation
